# RPS4X

Organism: Homo sapiens
Source: miEAA, NPInter mature

microRNAs (17):
hsa-miR-3156-5p, hsa-miR-502-3p, hsa-miR-195-3p, hsa-miR-16-2-3p, hsa-miR-182-3p, hsa-miR-1915-3p, hsa-miR-501-3p, hsa-miR-520d-3p, hsa-miR-711, hsa-miR-660-5p, hsa-miR-23a-3p, hsa-miR-6835-3p, hsa-miR-186-3p, hsa-miR-524-3p, hsa-miR-491-3p, hsa-miR-338-3p, hsa-miR-30b-3p
